microRNA set: mir-3158
Organism: Homo sapiens
Source: miEAA, miRBase Family precursor

microRNAs (2):
- hsa-mir-3158-1
- hsa-mir-3158-2
